Organism: Caenorhabditis elegans
Source: WormBase anatomy annotations

Genes expressed here (6):
- lin-26 (Transcription factor lin-26): WBPaper00040986
- egl-18 (Putative transcription factor egl-18): WBPaper00004833
- elt-6 (Transcription factor elt-6): WBPaper00040986; WBPaper00004833
- ceh-28 (Homeobox protein ceh-28): WBPaper00031358
- hcp-3 (Histone H3-like centromeric protein hcp-3): uncertain, WBPaper00005281
- zip-8 (bZIP transcription factor 8): WBPaper00040986

Structure: ABalaappap
embryonic cell
Identifier: WBbt:0006287
Parent terms: is a embryonic cell
